Organism: Danio rerio
Source: Gene Ontology annotations
Aspect: molecular function
Evidence codes: IEA electronic annotation

Genes annotated directly (1):
- aspa: enables, IEA

GO term: aspartoacylase activity
Catalysis of the reaction: N-acyl-L-aspartate + H2O = a fatty acid anion + L-aspartate.
Identifier: GO:0019807
Parent terms: is a hydrolase activity, acting on carbon-nitrogen (but not peptide) bonds, in linear amides
